Organism: Homo sapiens
Source: ENCORI (starBase), predicted sites supported by Argonaute CLIP-seq

Targets (3169):
AAMP, AASDHPPT, ABCA1, ABCA5, ABCB10, ABCC1, ABCC2, ABCC5, ABCC9, ABCE1, ABHD13, ABHD18, ABHD2, ABHD5, ABI2, ABL2, ABLIM1, ABRAXAS1, AC008770.2, AC009879.3, AC010132.3, AC012213.5, AC015813.2, AC018809.3, AC019117.1,
AC048338.2, AC073508.2, AC091959.1, AC093884.1, AC118553.2, AC120057.2, AC244197.3, ACADM, ACAP2, ACBD3, ACER3, ACOT9, ACSL1, ACSL3, ACSL4, ACTA2, ACTG1, ACTN2, ACTR10, ACTR2, ACTR3, ACVR1, ACVR2B, ACVRL1, ADAM10,
ADAM19, ADAMTS1, ADAMTS9, ADAR, ADARB1, ADD1, ADD3, ADGRG1, ADGRL2, ADGRL4, ADIPOR1, ADIPOR2, ADNP, ADO, ADPGK, ADSS2, AEBP2, AEN, AFAP1, AFDN, AFF1, AFF4, AFG3L2, AFTPH, AGFG1,
AGO1, AGPAT4, AGPAT5, AGPS, AHCYL1, AHCYL2, AHNAK, AHNAK2, AHR, AIMP1, AK2, AK3, AK4, AK9, AKAP11, AKAP12, AKAP13, AKAP5, AKIRIN1, AKR1B1, AKT1S1, AKT3, AL096711.2, AL358472.7, AL591806.2,
AL713999.1, ALB, ALCAM, ALDH18A1, ALDH1A3, ALDH6A1, ALG10, ALG10B, ALYREF, AMD1, AMFR, AMMECR1, AMMECR1L, AMOT, AMOTL1, AMOTL2, AMY2B, ANAPC10, ANAPC16, ANGEL1, ANK2, ANKFY1, ANKIB1, ANKRD11, ANKRD13A,
ANKRD17, ANKRD29, ANKRD42, ANKRD50, ANKRD52, ANKS1A, ANLN, ANO6, ANP32E, ANTXR2, ANXA5, AP000295.1, AP000356.5, AP001931.2, AP1G1, AP1S2, AP1S3, AP2B1, AP2M1, AP3B1, AP3M2, AP3S1, AP3S2, APAF1, API5,
APLN, APLP2, APMAP, APOOL, APP, APPBP2, APPL2, AQP11, AR, ARCN1, AREL1, ARF1, ARF6, ARFGEF2, ARFGEF3, ARHGAP12, ARHGAP17, ARHGAP18, ARHGAP19, ARHGAP21, ARHGAP26, ARHGAP31, ARHGAP5, ARHGDIA, ARHGEF9,
ARID1A, ARID2, ARID4A, ARID4B, ARIH1, ARK2N, ARL1, ARL13B, ARL4C, ARL5A, ARL5B, ARL6IP6, ARL8A, ARL8B, ARMC1, ARMCX1, ARMCX5, ARPC2, ARPP19, ARPP21, ARRDC3, ARRDC4, ARSJ, ASAH1, ASAP1,
ASB7, ASCC3, ASF1B, ASPH, ATAD1, ATAD2B, ATF2, ATF7, ATG4A, ATL2, ATL3, ATMIN, ATP11B, ATP11C, ATP13A3, ATP1A2, ATP1B1, ATP2A2, ATP2B1, ATP2B2, ATP2B4, ATP2C1, ATP5F1B, ATP5PF, ATP6AP2,
ATP6V1A, ATP6V1B2, ATP6V1C1, ATP6V1G1, ATP6V1H, ATP7A, ATP8A1, ATP8B1, ATP8B2, ATP9A, ATPAF1, ATRAID, ATRNL1, ATRX, ATXN1, ATXN10, ATXN2L, ATXN7L1, ATXN7L3B, AUTS2, AVL9, AXL, AZIN1, B2M, B3GALT6,
B3GLCT, B4GALT1, B4GALT4, B4GALT5, BACE1, BACH1, BAG2, BARD1, BAZ1A, BAZ1B, BAZ2A, BAZ2B, BBX, BCAP29, BCAT1, BCCIP, BCL10, BCL2L11, BCL2L12, BCL2L13, BCL2L2, BCL2L2-PABPN1, BCL3, BCL7A, BCL9,
BCLAF3, BCOR, BCORL1, BECN1, BEND4, BET1, BET1L, BEX3, BHLHE40, BICD2, BIN1, BIRC5, BLCAP, BLMH, BLNK, BLOC1S2, BLOC1S5-TXNDC5, BLOC1S6, BLTP1, BLTP3A, BMI1, BMP2, BMP2K, BMPR1A, BMPR2,
BNC2, BNIP3L, BPNT2, BPTF, BRK1, BRMS1L, BROX, BRPF3, BRWD1, BRWD3, BSG, BSN, BTBD1, BTBD3, BTF3, BTG2, BTLA, BUB3, BZW1, C11orf24, C11orf58, C14orf119, C14orf132, C18orf32, C18orf54,
C1D, C1GALT1C1, C1orf115, C1orf198, C1orf21, C1orf35, C1orf52, C1S, C21orf91, C2CD5, C2orf68, C3orf52, C4orf46, C5orf15, C5orf24, C6orf120, C6orf62, C6orf89, CA12, CAAP1, CAB39, CACNB4, CACUL1, CADM1, CADM2,
CADM4, CADPS, CALCRL, CALM1, CALM2, CALM3, CAMK2A, CAMK2D, CAMK2N1, CAMK4, CAMLG, CAMSAP2, CAMTA1, CAND1, CANT1, CANX, CAP1, CAPRIN1, CAPZA1, CAPZA2, CARD19, CARD8, CASC3, CASD1, CASK,
CASP2, CASP3, CAST, CAV2, CAVIN2, CBL, CBX1, CBX3, CBX4, CBX5, CBX6, CCBE1, CCDC117, CCDC14, CCDC186, CCDC47, CCDC50, CCDC6, CCDC71L, CCDC80, CCND1, CCND2, CCNT1, CCNT2, CCNY,
CCNYL1, CCP110, CCPG1, CCR7, CCSAP, CCSER2, CCZ1, CCZ1B, CD109, CD164, CD200R1, CD274, CD2AP, CD34, CD44, CD46, CD59, CD70, CD80, CD93, CD99, CDC27, CDC42, CDC42BPA, CDC42SE1,
CDC42SE2, CDC50A, CDC50B, CDC6, CDC73, CDCA3, CDCA4, CDCA7, CDCA7L, CDH13, CDH5, CDK1, CDK12, CDK14, CDK17, CDK18, CDK19, CDK2, CDK2AP1, CDK5R1, CDK6, CDKN1A, CDKN1B, CDT1, CDV3,
CDYL, CEBPG, CELF1, CELF2, CELSR2, CEMIP, CEMIP2, CENPB, CENPK, CEP135, CEP170, CEP43, CEP44, CEP97, CEPT1, CERS2, CERS6, CETN3, CFAP20, CGGBP1, CHAC2, CHAMP1, CHCHD2, CHD1, CHD4,
CHD6, CHD8, CHD9, CHGB, CHIC1, CHID1, CHL1, CHMP3, CHORDC1, CHP1, CHSY1, CHTF8, CIAO2A, CILP, CIPC, CISD1, CITED2, CKAP2, CKAP4, CKAP5, CLASP1, CLCN5, CLCN7, CLDN1, CLDN12,
CLDN7, CLDND1, CLIC4, CLINT1, CLIP1, CLMP, CLNS1A, CLOCK, CLPX, CLSPN, CLSTN2, CLTC, CMIP, CMTM4, CMTM6, CMTM8, CMTR2, CNEP1R1, CNN3, CNOT11, CNOT12, CNOT4, CNOT6, CNOT6L, CNOT8,
CNTNAP1, COBLL1, COG3, COIL, COL12A1, COL15A1, COL1A1, COL1A2, COL4A1, COL4A2, COL4A5, COLGALT1, COMMD2, COMMD9, COMT, COP1, COPA, COPRS, COPS7A, COPZ1, CORO1C, COTL1, COX5B, COX6A1, COX7A2,
CPD, CPE, CPEB2, CPEB4, CPED1, CPNE8, CPOX, CPS1, CPSF2, CPSF6, CPSF7, CREB1, CREB3L2, CREBBP, CREBL2, CREBRF, CREBZF, CRELD1, CREM, CRIM1, CRK, CRTAP, CRY1, CRY2, CS,
CSDE1, CSGALNACT1, CSNK1A1, CSNK1G3, CSNK2A1, CSPG5, CSRNP1, CSRNP2, CSRNP3, CSTB, CSTF1, CTBP1, CTBS, CTCF, CTDSP2, CTDSPL, CTDSPL2, CTH, CTHRC1, CTNND1, CTPS1, CTR9, CTSB, CTSC, CTTN,
CUL3, CUL4A, CUL4B, CUL5, CUX1, CXADR, CXCL1, CXCL5, CXXC5, CYB5B, CYBRD1, CYCS, CYLD, CYP51A1, CYRIB, CYTL1, DAAM1, DACH1, DAG1, DAPK1, DAZAP1, DAZAP2, DBN1, DBNL, DBT,
DCAF1, DCAF10, DCAF12, DCAF17, DCAF4L2, DCAF7, DCAF8, DCAKD, DCK, DCLRE1B, DCP1A, DCP2, DCPH1, DCTN4, DCTN6, DCUN1D3, DCUN1D4, DDAH1, DDB1, DDHD1, DDHD2, DDI2, DDX17, DDX18, DDX21,
DDX3X, DDX42, DDX52, DDX6, DEK, DENND10, DENND11, DENND1B, DENND5A, DENND5B, DEPDC1, DERL1, DERPC, DESI2, DEXI, DHCR24, DHFR, DHX15, DHX29, DHX33, DHX40, DIABLO, DIAPH1, DIAPH2, DICER1,
DIMT1, DIPK2A, DIRAS2, DIXDC1, DKK1, DKK3, DLAT, DLC1, DLG1, DLG5, DLGAP1, DMD, DMXL2, DNAJA2, DNAJB14, DNAJB4, DNAJB9, DNAJC10, DNAJC27, DNAJC6, DNAJC8, DNM3, DNMBP, DOCK10, DOCK4,
DOCK5, DORIP1, DOT1L, DPF2, DPP4, DPP8, DPY19L1, DPY19L4, DPYD, DPYSL2, DSE, DSEL, DSG2, DST, DSTN, DSTYK, DTD2, DTX3L, DUS3L, DUS4L-BCAP29, DUSP1, DUSP11, DUSP3, DUSP5, DUSP6,
DUSP7, DUSP9, DUT, DVL3, DYM, DYNC1LI2, DYNC2LI1, DYNLL2, DYNLRB1, DYRK1A, DYRK2, E2F3, E2F7, E2F8, EAF1, ECPAS, EDA, EDEM1, EDEM3, EDIL3, EDNRA, EEA1, EED, EEF2, EEF2K,
EEIG2, EFCAB14, EFEMP1, EFHC1, EFHD2, EFNA1, EFNB2, EFR3A, EGR1, EGR3, EHD1, EHD2, EHF, EID2, EIF1AD, EIF1AX, EIF2AK2, EIF2AK3, EIF2S1, EIF2S2, EIF3A, EIF3B, EIF3H, EIF3M, EIF4A1,
EIF4A2, EIF4B, EIF4E, EIF4EBP2, EIF4G2, EIF4G3, EIF4H, EIF5, ELAPOR2, ELAVL1, ELAVL2, ELF1, ELF2, ELF3, ELF4, ELK4, ELL, ELL2, ELMOD2, ELOVL5, ELP2, ELP3, ELP5, EMC1, EMC4,
EMP1, EMP2, ENAH, ENC1, ENTPD1, ENY2, EP300, EP400, EPAS1, EPB41, EPB41L3, EPC1, EPC2, EPG5, EPHA2, EPHA5, EPM2AIP1, EPS15, ERBB4, ERBIN, EREG, ERGIC1, ERGIC2, ERH, ERI1,
ERI2, ERLEC1, ERLIN2, ERMP1, ESCO2, ESYT2, ETF1, ETNK1, ETS1, ETS2, ETV3, ETV5, EVL, EXOC7, EXOC8, EXTL2, EZH2, F11R, FAABTP, FADS1, FAF2, FAM107B, FAM117A, FAM120A, FAM135A,
FAM13A, FAM13B, FAM168B, FAM169A, FAM171B, FAM177A1, FAM193B, FAM199X, FAM217B, FAM222B, FAM234B, FAM241A, FAM43A, FAM47E-STBD1, FAM50A, FAM78A, FAM8A1, FAM91A1, FAR1, FAT1, FAT3, FAXC, FBN2, FBRSL1, FBXL12,
FBXL20, FBXL3, FBXL5, FBXO11, FBXO16, FBXO21, FBXO28, FBXO30, FBXO33, FBXO44, FBXO46, FBXO8, FBXW11, FBXW2, FBXW7, FCF1, FECH, FEM1C, FER, FEZ2, FGB, FGD4, FGF13, FGF2, FGF5,
FGFR1, FHIP2A, FHL1, FHL2, FICD, FIGN, FJX1, FKBP14, FKBP1A, FKBP5, FKTN, FLNA, FLOT2, FLRT2, FMNL2, FMNL3, FMR1, FNBP1, FNBP1L, FNBP4, FNDC3A, FNDC3B, FNIP1, FNIP2, FOXC1,
FOXD1, FOXJ2, FOXJ3, FOXK1, FOXN2, FOXN3, FOXO1, FOXO3, FOXP1, FOXP4, FOXQ1, FRMD4B, FRMD6, FRMD8, FRS2, FRY, FSD1L, FSTL1, FUBP3, FURIN, FUT8, FXR1, FYTTD1, FZD3, FZD4,
FZD5, FZD6, G2E3, G3BP1, G3BP2, GABARAP, GABARAPL1, GABARAPL2, GABPA, GABPB1, GABRA1, GABRA2, GABRB3, GALNT1, GALNT13, GALNT2, GALNT6, GAN, GANAB, GAREM1, GART, GAS1, GAS6, GAS7, GASK1B,
GATA6, GATAD2A, GATAD2B, GATM, GBA2, GCA, GCC2, GCLM, GDA, GDF11, GEMIN6, GFM1, GFOD1, GFPT1, GFRA1, GGNBP2, GID8, GIGYF1, GIGYF2, GINM1, GINS1, GIT1, GIT2, GJA1, GLCCI1,
GLIPR1, GLO1, GLRX, GLRX5, GLS, GLUD1, GLUL, GLYATL1, GLYR1, GMCL1, GMFB, GMNN, GNA12, GNAI1, GNAI3, GNAL, GNAQ, GNB1, GNB4, GNE, GNG12, GNG2, GNL3L, GNS, GOLGA1,
GOLGA3, GOLGA4, GOLGA8A, GOLGB1, GOLIM4, GOLM2, GOLPH3, GOLPH3L, GOLT1B, GORAB, GORASP2, GOSR1, GPATCH2L, GPBP1, GPBP1L1, GPD2, GPHN, GPM6A, GPN3, GPR107, GPR137C, GPR180, GPR27, GPR37, GPRC5A,
GPSM2, GRAMD4, GRB10, GRIA1, GRIA2, GRIA3, GRK2, GRK3, GRM5, GRPEL2, GRSF1, GSE1, GSK3B, GSN, GSPT2, GSTCD, GTF2H3, GTF3C1, GTF3C4, GTPBP4, GUCY1A1, GUCY1A2, GXYLT2, GZF1, H1-0,
H2AC15, H2AZ2, HACD2, HACE1, HAPSTR1, HAT1, HBS1L, HCFC1, HDAC2, HDAC3, HDGF, HDGFL3, HDIP1, HDLBP, HEATR1, HECTD1, HECW2, HELLS, HELZ, HEPH, HERPUD2, HES1, HEXIM1, HGS, HHIP,
HIC2, HIF1A, HIF1AN, HIF3A, HINT1, HIP1, HIPK1, HIPK2, HIPK3, HIVEP2, HLA-DQA1, HMBOX1, HMG20A, HMGA2, HMGB1, HMGCR, HMGCS1, HMGXB4, HMMR, HNRNPA0, HNRNPA2B1, HNRNPA3, HNRNPC, HNRNPDL, HNRNPF,
HNRNPH1, HNRNPH2, HNRNPH3, HNRNPR, HNRNPU, HNRNPUL1, HNRNPUL2, HOOK3, HOXA3, HOXA9, HOXB8, HOXC11, HOXC4, HOXD1, HP1BP3, HPRT1, HPS4, HPS5, HPSE, HRK, HS2ST1, HSBP1, HSD17B11, HSP90AA1, HSP90B1,
HSPA12A, HSPA13, HSPB1, HSPB8, HSPH1, HTATIP2, HYCC1, HYCC2, HYOU1, ICA1L, ICMT, ID2, ID4, IDE, IDH1, IDS, IER2, IER3IP1, IFIT5, IFNAR2, IFNGR1, IGF1, IGF1R, IGF2BP1, IGF2BP2,
IGFBP3, IGFBP5, IGFBP7, IGSF3, IKZF2, IKZF4, IL10RB, IL24, IL6ST, IL7R, IMPACT, INHBA, INHBB, INIP, INO80C, INO80D, INSIG1, INSR, INTS14, INTS2, INTS8, IPMK, IPO5, IPO7, IPO8,
IPPK, IQCB1, IQGAP1, IQGAP3, IQSEC1, IRAK2, IREB2, IRF2BP2, IRF4, IRF8, IRS2, IST1, ITGA2, ITGA3, ITGA4, ITGA6, ITGAV, ITGB1, ITGB3, ITGB8, ITM2A, ITM2B, ITM2C, ITPR1, ITPRID2,
ITPRIPL2, ITSN2, JADE3, JAG1, JAG2, JARID2, JCAD, JCHAIN, JMY, JPH1, JPH4, JPT1, JPT2, JTB, JUNB, JUND, KANK2, KAT6A, KATNAL1, KBTBD11, KBTBD2, KBTBD7, KCNC4, KCNJ10, KCNMB4,
KCNT2, KCTD10, KCTD12, KCTD15, KCTD2, KCTD20, KCTD8, KDELR2, KDM2A, KDM3A, KDM3B, KDM5A, KDM5B, KDM6B, KDM7A, KHDC4, KHDRBS1, KHDRBS3, KHSRP, KIAA0408, KIAA1143, KIAA1217, KIAA1549L, KIAA1671, KIDINS220,
KIF11, KIF13A, KIF14, KIF1B, KIF1C, KIF21A, KIF2A, KIF2C, KIF3A, KIF3B, KIN, KLF10, KLF11, KLF12, KLF3, KLF5, KLF7, KLF9, KLHDC10, KLHL12, KLHL15, KLHL24, KLHL28, KLHL3, KLHL42,
KLHL5, KLHL7, KLHL8, KLHL9, KMT2A, KMT2B, KMT2C, KMT2D, KMT2E, KNSTRN, KPNA1, KPNA3, KPNA4, KPNA5, KPNA6, KRAS, KRIT1, KRT10, KRT80, KRTAP4-9, KRTCAP2, KSR2, L2HGDH, L3HYPDH, L3MBTL3,
LAMA2, LAMA4, LAMC1, LAMP1, LAMP2, LAMTOR3, LANCL1, LAPTM4A, LAPTM4B, LARP1, LARP4, LASP1, LAT2, LATS1, LATS2, LBR, LCLAT1, LCOR, LDB2, LDLR, LDOC1, LEPR, LETM1, LGI1, LHFPL2,
LHFPL6, LIFR, LIMA1, LIMCH1, LIMD1, LIMK1, LIN28B, LIN7C, LIN9, LMAN1, LMBR1, LMBRD2, LMNB1, LMNB2, LMO3, LMO4, LMOD2, LNPEP, LNPK, LONP2, LONRF1, LOX, LPGAT1, LPIN1, LPIN2,
LPP, LRATD1, LRATD2, LRBA, LRCH2, LRIG3, LRP1, LRP12, LRP8, LRPAP1, LRRC58, LRRC59, LRRC8A, LRRC8B, LRRC8C, LRRC8D, LRRTM3, LRRTM4, LSM11, LSM12, LSM14A, LSM6, LSM8, LTBP2, LTN1,
LUC7L2, LUC7L3, LUZP1, LY75, LYN, LYPLA1, LYRM2, LYRM7, LYSMD3, LYST, LYVE1, LZIC, M6PR, MACF1, MACIR, MACROD2, MACROH2A1, MACROH2A2, MAFG, MAGI2, MAL2, MALT1, MAMDC2, MAML1, MAMSTR,
MAN1A1, MAN1A2, MAN2A1, MANEA, MANEAL, MAP1B, MAP2, MAP2K1, MAP2K6, MAP3K1, MAP3K2, MAP3K20, MAP3K21, MAP3K9, MAP4, MAP4K3, MAP4K4, MAP4K5, MAPK1, MAPK14, MAPK1IP1L, MAPK6, MAPKAPK5, MAPRE1, MAPRE2,
MARCHF6, MARCHF7, MARCHF8, MARCKS, MARCKSL1, MARF1, MARS2, MARVELD1, MAST4, MASTL, MAT2A, MAT2B, MATCAP2, MATN3, MATR3, MAU2, MAX, MAZ, MBLAC2, MBNL1, MBNL2, MBTD1, MBTPS2, MCAM, MCC,
MCFD2, MCL1, MCM3, MCMBP, MCU, MDFIC, MDM4, MEAF6, MECP2, MED1, MED10, MED12L, MED13, MED13L, MED14, MED19, MED21, MED23, MED26, MED28, MEF2A, MEF2C, MESD, MET, METTL3,
METTL9, MEX3A, MEX3C, MFF, MFHAS1, MGA, MGAT2, MGAT4A, MGLL, MGP, MIA3, MIB1, MICALL1, MID1IP1, MIDN, MIER1, MIER3, MIGA1, MIGA2, MINPP1, MIS12, MITF, MKI67, MKLN1, MKRN1,
MKRN3, MLEC, MLF2, MLLT10, MLLT11, MLLT3, MLXIP, MMD, MME, MMGT1, MMP16, MMP2, MMS22L, MOB1A, MOB1B, MOB3B, MON2, MORC3, MORF4L1, MORF4L2, MOSMO, MOSPD2, MOXD1, MPDZ, MPHOSPH8,
MPHOSPH9, MPZL1, MPZL2, MPZL3, MRC1, MROH7-TTC4, MRPL19, MRPL24, MRPL3, MRPL32, MRPL34, MRPL35, MRPL42, MRPL49, MRPL52, MRPL9, MRPS10, MRPS21, MRPS27, MRPS35, MRPS7, MS4A1, MSANTD4, MSI2, MSL1,
MSL2, MSN, MSRB3, MT1E, MTAP, MTF1, MTF2, MTHFD2, MTMR1, MTMR2, MTMR6, MTMR7, MTPN, MTSS1, MTSS2, MTUS1, MUC15, MXD1, MYADM, MYB, MYBL1, MYC, MYCN, MYCT1, MYH9,
MYL12B, MYL2, MYLIP, MYO10, MYO1B, MYO1D, MYO5A, MYO6, MYO9B, MYSM1, MYT1L, MZT1, N4BP1, N4BP2, NAA15, NAA16, NAA30, NAA40, NAA50, NAB2, NABP1, NACC1, NADK2, NAMPT, NAP1L1,
NAPB, NARS1, NAV1, NAV2, NBEA, NBEAL1, NBN, NCBP2, NCEH1, NCK1, NCK2, NCKAP5, NCKIPSD, NCLN, NCOA2, NCOA3, NCOA4, NCOA7, NCSTN, NDC1, NDFIP2, NDRG3, NDST1, NDUFA8, NDUFS1,
NEBL, NECAB1, NECAP1, NEDD1, NEDD4, NEGR1, NEK6, NEK7, NEK9, NEMP1, NET1, NETO2, NEUROD1, NEXMIF, NEXN, NFAT5, NFATC2IP, NFE2L2, NFIA, NFIB, NFIC, NFIX, NFKB1, NFKBIA, NFS1,
NFYA, NHLRC2, NHLRC3, NIBAN2, NID1, NIN, NIP7, NIPA1, NIPBL, NKAP, NKTR, NKX3-1, NLGN4Y, NLK, NLN, NMD3, NME1-NME2, NME2, NMI, NMT1, NOL4L, NOTCH2, NOTCH3, NPC1, NPEPPS,
NPHP3, NPHP3-ACAD11, NPR3, NPTN, NPTX1, NR1D2, NR2C2, NR2F2, NR3C2, NR4A2, NR5A2, NRAS, NREP, NRF1, NRIP1, NRP1, NRP2, NRXN1, NRXN3, NSD1, NSD2, NSD3, NSUN2, NTM, NTN4,
NTRK2, NTRK3, NUBP1, NUCKS1, NUCLEOLIN, NUDC, NUDCD3, NUDT19, NUDT21, NUDT3, NUDT4, NUFIP2, NUP153, NUP43, NUP50, NUP58, NUP62, NUS1, NYNRIN, OAZ2, OGA, OGT, OLR1, ONECUT2, OPA3,
OPN3, ORC5, OSBPL11, OSBPL3, OSBPL8, OSTC, OSTF1, OSTM1, OTUD3, OTUD4, OTUD5, OTUD6B, OXCT1, OXR1, OXSR1, PABPC1, PABPC4, PABPC4L, PABPN1, PACS1, PAFAH1B1, PAFAH1B2, PAG1, PAH, PAIP2,
PAK2, PALLD, PALM2AKAP2, PAM, PANK1, PANK3, PAPOLA, PAPSS1, PAPSS2, PAQR3, PAQR9, PARD6B, PARG, PARM1, PARP1, PARVA, PATL1, PATZ1, PAWR, PAXBP1, PAXIP1, PBRM1, PBX1, PCBD1, PCBP2,
PCBP4, PCDH17, PCDH7, PCDHA1, PCDHA10, PCDHA11, PCDHA12, PCDHA13, PCDHA2, PCDHA3, PCDHA4, PCDHA5, PCDHA6, PCDHA7, PCDHA8, PCDHA9, PCDHAC1, PCDHAC2, PCDHB9, PCF11, PCGF3, PCGF5, PCID2, PCNP, PCNX1,
PCNX3, PCNX4, PCSK1, PCYT1A, PDCD4, PDCD6IP, PDCL, PDE12, PDE3A, PDE4B, PDE4D, PDE4DIP, PDGFA, PDGFC, PDGFRA, PDGFRB, PDIA4, PDIA6, PDIK1L, PDLIM5, PDP1, PDPN, PDS5A, PDS5B, PDXK,
PEAK1, PEAR1, PECAM1, PEDS1, PEF1, PEG10, PEG3, PELO, PER2, PERP, PEX11B, PEX12, PEX13, PEX26, PEX5L, PFKFB2, PFN2, PGAP1, PGF, PGK1, PGM3, PGRMC2, PHACTR2, PHACTR4, PHC2,
PHC3, PHF10, PHF12, PHF13, PHF20, PHF3, PHF6, PHF8, PHIP, PHLDA1, PHLDA2, PHLDA3, PHLDB2, PHTF2, PI15, PIAS2, PIAS3, PICALM, PIGM, PIGY, PIK3C2A, PIK3C2B, PIK3CB, PIK3R1, PIK3R3,
PIM2, PIM3, PIP4K2A, PIP4K2B, PIP5K1A, PITHD1, PITPNA, PJA2, PKD2, PKNOX1, PKP4, PLAG1, PLAGL1, PLAGL2, PLCB1, PLCG1, PLCG2, PLEK, PLEKHA1, PLEKHA5, PLEKHB2, PLIN3, PLOD1, PLOD2, PLPP3,
PLPP5, PLRG1, PLS3, PLSCR4, PLXNA2, PLXNC1, PM20D2, PMAIP1, PMEPA1, PML, PNISR, PNMA2, PNN, PNP, PNPO, PODXL, POFUT2, POGLUT2, POGZ, POLDIP3, POLE, POLI, POLR1F, POLR1G, POLR2M,
POLR3F, POLR3K, PON2, POPDC1, POT1, POU2AF1, POU2F1, POU3F2, PPARGC1B, PPFIA1, PPFIA2, PPFIBP1, PPIC, PPIG, PPIL1, PPIL4, PPIP5K2, PPM1A, PPM1B, PPM1D, PPM1F, PPM1G, PPM1L, PPP1CA, PPP1CB,
PPP1CC, PPP1R12A, PPP1R12B, PPP1R15B, PPP1R3B, PPP2CA, PPP2R2A, PPP2R2C, PPP2R5A, PPP2R5C, PPP2R5E, PPP3CA, PPP3CB, PPP3R1, PPP4C, PPTC7, PRCP, PRDM1, PRDM2, PRDX3, PRDX6, PREPL, PRKAA1, PRKAA2, PRKAB2,
PRKACA, PRKACB, PRKAR1A, PRKAR2A, PRKAR2B, PRKCB, PRKCE, PRKCI, PRKD3, PRKX, PROS1, PRP4K, PRPF39, PRPF40A, PRPSAP1, PRR13, PRR14L, PRRC1, PRRC2C, PRRX1, PRSS23, PRTFDC1, PRTG, PRXL2B, PSAT1,
PSD3, PSEN1, PSIP1, PSKH1, PSMA2, PSMB4, PSMC4, PSMD11, PSMD12, PSMD13, PSMD7, PSMD9, PSME3, PSME4, PSPH, PTAR1, PTBP3, PTCH1, PTEN, PTGES3, PTGFRN, PTGR3, PTGS2, PTK2, PTMA,
PTMS, PTPN11, PTPN4, PTPN9, PTPRC, PTPRD, PTPRE, PTPRG, PTPRK, PTTG1, PUM1, PUM2, PUM3, PURA, PURB, PURG, PWWP2A, PXDC1, PXDN, PXN, PYGO1, PYGO2, PYROXD1, PYURF, QDPR,
QKI, QSER1, RAB10, RAB11A, RAB11FIP1, RAB11FIP2, RAB12, RAB18, RAB1B, RAB21, RAB22A, RAB2A, RAB31, RAB35, RAB3B, RAB3IL1, RAB5B, RAB6A, RAB7A, RAB8A, RAB8B, RAB9A, RABEP1, RABL2A, RABL3,
RACGAP1, RAD18, RAD23B, RAD51AP1, RAF1, RALB, RALBP1, RALGAPB, RAMAC, RANBP1, RANBP2, RANBP9, RAP2A, RAP2B, RAP2C, RAPGEF1, RAPGEF5, RAPH1, RASSF3, RB1, RB1CC1, RBBP5, RBBP7, RBFOX1, RBFOX2,
RBL2, RBM12B, RBM14, RBM15, RBM17, RBM18, RBM25, RBM27, RBM28, RBM33, RBM39, RBM47, RBM4B, RBM6, RBM7, RBMS1, RBMS2, RBMS3, RBPJ, RBSN, RC3H1, RC3H2, RCAN1, RCBTB1, RCC2,
RCOR1, RCOR3, RDH11, RDH14, RDX, REEP1, REEP3, REEP5, RELA, RELL1, RERE, RESF1, REST, RETREG2, RETREG3, REV1, REV3L, REXO2, RFC1, RFC5, RFK, RFWD3, RFX3, RFX5, RGMB,
RGPD8, RGS2, RGS5, RHOA, RHOB, RHOBTB3, RIC1, RIC8B, RICTOR, RIF1, RIMKLB, RIMOC1, RIN2, RIT1, RLIG1, RLIM, RMI2, RND3, RNF10, RNF11, RNF111, RNF128, RNF138, RNF144A, RNF144B,
RNF145, RNF146, RNF149, RNF152, RNF166, RNF182, RNF19A, RNF2, RNF213, RNF216, RNF217, RNF34, RNF38, RNF41, RNF6, RNPC3, RO60, ROCK1, RORA, RP2, RPA1, RPL13, RPL15, RPL17-C18orf32, RPL22,
RPL37, RPN1, RPRD1A, RPRD1B, RPS10-NUDT3, RPS29, RPS6KA2, RPS6KA3, RPS6KB1, RPUSD4, RRAGD, RREB1, RRP1B, RSBN1, RSL1D1, RSL24D1, RSRP1, RTF1, RTL6, RTN3, RTRAF, RTTN, RUBCN, RUFY3, RUNX1,
RUNX1T1, RYBP, S100A10, S100PBP, S1PR1, S1PR2, SACK1D, SACM1L, SACS, SALL1, SAMD4A, SAMD8, SAMM50, SAMTOR, SAP30, SAP30L, SAR1A, SAR1B, SARAF, SART3, SASH1, SASS6, SAT1, SATB1, SAYSD1,
SBNO1, SCAF11, SCAMP1, SCAMP2, SCARB2, SCD, SCML1, SCML2, SCRN3, SCYL2, SDC1, SDC2, SDC4, SDCBP, SDE2, SDHAF2, SDHAF4, SEC14L1, SEC16A, SEC22C, SEC23IP, SEC24A, SEC24B, SEC24C, SEC24D,
SEC31A, SEC61A1, SEC62, SEC63, SECISBP2L, SEH1L, SEL1L, SELENOF, SELENOI, SELENOP, SEMA3A, SEMA3C, SEMA3D, SEMA4D, SEMA6B, SENP1, SENP2, SENP3-EIF4A1, SEPHS2, SEPTIN11, SEPTIN2, SEPTIN7, SEPTIN8, SERF2, SERINC1,
SERINC3, SERP1, SERPINB9, SERPINE1, SERPINE2, SERTAD2, SESN3, SESTD1, SETD4, SETD5, SETD7, SETX, SF1, SF3A1, SF3B1, SFMBT1, SFMBT2, SFPQ, SFRP1, SFXN2, SFXN3, SGCE, SGK1, SGMS1, SGMS2,
SGO1, SGO2, SGPL1, SH2B3, SH2D3C, SH3BGRL, SH3BP5, SH3D19, SH3GL2, SH3GLB1, SH3PXD2A, SH3PXD2B, SH3RF1, SHANK2, SHC1, SHE, SHFL, SHH, SHOC2, SHROOM3, SHTN1, SIAH2, SIK1, SIKE1, SIPA1L3,
SIRT1, SIX4, SKA2, SKAP2, SKI, SKIL, SKP1, SLAIN1, SLAIN2, SLAMF6, SLC11A2, SLC12A2, SLC12A6, SLC15A4, SLC16A6, SLC19A2, SLC1A2, SLC1A3, SLC20A1, SLC20A2, SLC22A23, SLC25A12, SLC25A24, SLC25A3, SLC25A32,
SLC25A36, SLC25A37, SLC25A44, SLC26A2, SLC2A3, SLC30A1, SLC30A4, SLC30A6, SLC30A7, SLC31A1, SLC35A3, SLC35A5, SLC35B4, SLC35D1, SLC35E1, SLC35F5, SLC35F6, SLC36A1, SLC37A3, SLC37A4, SLC38A1, SLC38A2, SLC39A1, SLC39A10, SLC39A14,
SLC39A3, SLC39A6, SLC39A9, SLC40A1, SLC41A1, SLC44A1, SLC48A1, SLC4A10, SLC4A7, SLC5A3, SLC6A15, SLC6A6, SLC71A1, SLC71A2, SLC7A1, SLC7A2, SLC7A5, SLC7A6, SLC8A1, SLC9A2, SLF1, SLF2, SLFN11, SLFN5, SLK,
SLMAP, SLTM, SMAD1, SMAD2, SMAD3, SMAD5, SMAD6, SMARCA1, SMARCA2, SMARCA4, SMARCA5, SMARCAD1, SMARCC1, SMARCD2, SMARCE1, SMC1A, SMC3, SMC4, SMC5, SMC6, SMG1, SMG7, SMIM13, SMIM15, SMIM8,
SMOC1, SMPDL3A, SMUG1, SMURF2, SNAI2, SNAP23, SNAP29, SNAP91, SNAPC1, SNAPC3, SNIP1, SNRK, SNRNP200, SNRNP27, SNRNP40, SNRNP48, SNRPD1, SNRPD3, SNTB2, SNX1, SNX11, SNX13, SNX16, SNX17, SNX22,
SNX25, SNX27, SNX9, SOCS4, SON, SORBS2, SORT1, SOX11, SOX4, SOX6, SOX7, SOX9, SP1, SP100, SP3, SP4, SPAG1, SPARC, SPAST, SPATA2, SPATS2L, SPCS1, SPCS2, SPCS3, SPG21,
SPIN1, SPP1, SPPL3, SPRED1, SPRED2, SPRY1, SPRYD7, SPSB1, SPTLC1, SPTLC2, SPTSSB, SPTY2D1, SQSTM1, SRD5A1, SREK1, SRF, SRI, SRL, SRP54, SRP9, SRPK1, SRPK2, SRPRB, SRPX, SRRM1,
SRRM2, SRSF1, SRSF10, SRSF2, SRSF3, SRSF5, SRSF7, SS18L1, SSBP2, SSBP3, SSH1, SSH2, SSR1, SSR3, SSU72, ST13, ST3GAL2, ST6GAL1, ST6GALNAC3, STAG2, STAM2, STARD13, STARD3NL, STARD7, STAT3,
STAU1, STAU2, STBD1, STC1, STC2, STEAP2, STEAP4, STK11, STK17A, STK17B, STK26, STK35, STK38, STK38L, STK4, STMN1, STMP1, STOM, STRN, STRN3, STT3B, STX12, STX17, STX6, STXBP3,
STXBP5, STXBP6, STYX, SUB1, SUCLA2, SUCO, SUDS3, SUGP2, SULF2, SUMO1, SUMO2, SUMO4, SUPT16H, SUPT7L, SUSD6, SUZ12, SV2B, SWSAP1, SYNCRIP, SYNDIG1, SYNE1, SYNPO2, SYT4, SZRD1, TAB2,
TACC1, TACSTD2, TADA2B, TADA3, TAF15, TAF4, TAF6, TAF9B, TAL1, TANC1, TANK, TAOK1, TAOK3, TARDBP, TBC1D12, TBC1D20, TBC1D9, TBCA, TBCEL, TBK1, TBL1XR1, TBX3, TCAF2, TCEA1, TCEAL8,
TCEANC2, TCERG1, TCF4, TCP1, TCTA, TDG, TEAD1, TEF, TEK, TENM1, TENT4B, TENT5A, TERF2IP, TES, TET3, TFAM, TFAP2C, TFAP4, TFPI2, TFRC, TGFBR1, TGFBR2, TGFBR3, TGIF1, TGIF2,
TGOLN2, THAP1, THAP2, THBD, THBS1, THBS2, THOC2, THRAP3, THRB, THUMPD1, TIA1, TIAL1, TIE1, TIFA, TIGAR, TIMP2, TIMP3, TINAGL1, TIPARP, TJP1, TK2, TLCD3A, TLE4, TLK1, TLN2,
TLX3, TM4SF1, TM9SF3, TM9SF4, TMA16, TMBIM1, TMBIM6, TMCO1, TMED10, TMED2, TMED3, TMED4, TMED5, TMED7, TMED8, TMEM106B, TMEM107, TMEM123, TMEM127, TMEM131, TMEM138, TMEM14C, TMEM165, TMEM167A, TMEM168,
TMEM170A, TMEM170B, TMEM178B, TMEM184B, TMEM230, TMEM237, TMEM243, TMEM245, TMEM248, TMEM263, TMEM267, TMEM33, TMEM38B, TMEM41B, TMEM43, TMEM63B, TMEM64, TMEM65, TMEM68, TMEM87A, TMF1, TMPO, TMPPE, TMX1, TMX3,
TMX4, TNFAIP1, TNFAIP3, TNFAIP8, TNFRSF10B, TNFRSF10D, TNFRSF21, TNFSF9, TNKS, TNKS2, TNPO1, TNR, TNRC6A, TNRC6B, TNS1, TOB2, TOLLIP, TOM1L1, TOMM20, TOMM34, TOMM70, TOP1, TOP2A, TOPORS, TOR1AIP1,
TOR1AIP2, TOR1B, TOR3A, TOR4A, TP53, TP53I11, TP53INP1, TPBG, TPD52L2, TPGS2, TPM4, TPP2, TPR, TPRG1L, TPX2, TRA2A, TRA2B, TRAF3, TRAK1, TRAM1, TRAM2, TRAPPC10, TRAPPC14, TRAPPC6B, TRAPPC8,
TRIB2, TRIM13, TRIM16, TRIM2, TRIM22, TRIM23, TRIM32, TRIM33, TRIM36, TRIM37, TRIM4, TRIM5, TRIM65, TRIM71, TRIP10, TRIP12, TRIQK, TRMT11, TRNP1, TRPC1, TRPS1, TRUB1, TSC22D2, TSC22D3, TSEN15,
TSHZ1, TSKU, TSLIG2, TSLIG3B, TSN, TSPAN13, TSPAN14, TSPAN3, TSPAN9, TSPYL1, TSPYL2, TSPYL4, TSR1, TTC14, TTC17, TTC21B, TTC3, TTC4, TTC5, TTL, TTLL7, TTPAL, TTYH3, TUB, TUBB8,
TUBGCP4, TULP4, TUSC1, TWIST1, TWSG1, TXLNG, TXN, TXNDC5, TXNIP, TXNRD1, TYMS, U2SURP, UBA3, UBA5, UBA6, UBAC2, UBAP2L, UBE2B, UBE2D1, UBE2D2, UBE2E3, UBE2G1, UBE2G2, UBE2H, UBE2K,
UBE2N, UBE2Q2, UBE2R2, UBE2T, UBE2V2, UBE2W, UBE3A, UBE3B, UBE3C, UBE4A, UBE4B, UBFD1, UBN1, UBN2, UBQLN2, UBR1, UBR2, UBR3, UBR5, UBTF, UBXN2B, UBXN7, UBXN8, UCP2, UFL1,
UFM1, UGCG, UGDH, UGGT1, UHMK1, ULK1, UPF1, UQCRB, UQCRFS1, USB1, USF1, USF2, USF3, USP13, USP22, USP25, USP3, USP31, USP37, USP38, USP42, USP53, USP6NL, USP9X, UTP25,
UTRN, VAMP2, VAMP3, VANGL2, VAPA, VAPB, VASH2, VASP, VCAN, VCF1, VCL, VCPIP1, VDAC1, VDAC2, VEZF1, VGF, VGLL3, VGLL4, VKORC1L1, VMA21, VPS13A, VPS13C, VPS26A, VPS26B, VPS26C,
VPS36, VPS39, VPS41, VPS4B, VPS54, VPS72, VSTM2A, VTI1B, VXN, WASF2, WASHC4, WASL, WDFY1, WDFY3, WDR1, WDR11, WDR26, WDR36, WDR37, WDR41, WDR44, WDR45B, WDR48, WDR5, WDR7,
WDR72, WDR75, WDR77, WDR82, WEE1, WFS1, WIPI2, WIZ, WNK1, WNT5A, WRNIP1, WSB1, WSB2, WTAP, WWC2, WWC3, XIAP, XPC, XPO1, XPO4, XPO7, XPOT, XPR1, XRN1, XRN2,
XXYLT1, YAF2, YAP1, YEATS4, YES1, YIPF4, YIPF6, YLPM1, YME1L1, YOD1, YPEL2, YPEL5, YRDC, YTHDC1, YTHDF1, YTHDF2, YTHDF3, YWHAB, YWHAE, YWHAG, YWHAH, YWHAQ, YWHAZ, YY1, ZBED3,
ZBED6, ZBTB10, ZBTB21, ZBTB26, ZBTB33, ZBTB34, ZBTB38, ZBTB39, ZBTB4, ZBTB41, ZBTB44, ZBTB5, ZBTB6, ZBTB7A, ZC3H11A, ZC3H12C, ZC3H13, ZC3H15, ZC3H4, ZC3H7A, ZC3HAV1, ZCCHC14, ZCCHC2, ZDHHC14, ZDHHC17,
ZDHHC2, ZDHHC21, ZDHHC7, ZDHHC9, ZEB1, ZFAND3, ZFAND5, ZFAND6, ZFHX3, ZFHX4, ZFP36L1, ZFP36L2, ZFP91, ZFX, ZFYVE26, ZHX1, ZIC1, ZIC2, ZIC5, ZKSCAN1, ZKSCAN8, ZMAT2, ZMAT3, ZMIZ1, ZMYM2,
ZMYM6, ZMYND11, ZMYND8, ZNF101, ZNF106, ZNF117, ZNF12, ZNF124, ZNF138, ZNF141, ZNF148, ZNF155, ZNF160, ZNF174, ZNF180, ZNF189, ZNF207, ZNF217, ZNF227, ZNF236, ZNF24, ZNF254, ZNF260, ZNF264, ZNF268,
ZNF275, ZNF276, ZNF280B, ZNF280C, ZNF280D, ZNF281, ZNF286A, ZNF292, ZNF304, ZNF367, ZNF385A, ZNF395, ZNF398, ZNF407, ZNF419, ZNF451, ZNF460, ZNF493, ZNF503, ZNF506, ZNF507, ZNF512, ZNF516, ZNF518A, ZNF518B,
ZNF529, ZNF543, ZNF547, ZNF561, ZNF585B, ZNF587, ZNF595, ZNF608, ZNF609, ZNF618, ZNF641, ZNF644, ZNF646, ZNF652, ZNF664, ZNF680, ZNF697, ZNF700, ZNF704, ZNF708, ZNF711, ZNF714, ZNF740, ZNF761, ZNF770,
ZNF780A, ZNF783, ZNF789, ZNF800, ZNF805, ZNF814, ZNF827, ZNF875, ZNF91, ZNFX1, ZNRF3, ZRANB1, ZRANB2, ZSCAN25, ZSWIM4, ZWINT, ZXDB, ZYG11B, ZZZ3

microRNA: hsa-miR-186-5p
